MEOX1 (mesenchyme homeobox 1)
Homo sapiens, ChEA3 tissue library, cervix

Content: genes co-expressed with the factor in samples of this tissue

Co-expressed genes (300):
PLA2G3, C3orf22, MYBPC2, SLC43A2, SNX25, RRM1, P2RY6, HSPB7, SPAG5, DSP, FOXRED2, SHMT1, TACC2, ELAC2, PHYHIP, PITX3, USP43, IL17REL, BLTP2, WNT10B, GTF3C1, EBP, RP11-715F10.6, FASN, NUP98,
CARD10, AC009133.22, CABIN1, NCAPD2, WDR44, PDCD11, ALDH18A1, GPR37, PRPF8, PLIN4, OTULINL, SPTBN1, STIM1, PDE9A, GPR20, CEBPA, POR, LIG3, CTBP2P8, NAP1L4, RHOV, IDE, MTARC1, INPP5J, PHKA2,
STYXL2, NSUN2, PLXND1, SYBU, THOC5, MMS19, SPTBN2, P2RX6, GALT, EPPK1, TBX1, AFG3L2, RAF1, PTGES3L-AARSD1, PGAP2, SCARB1, ITPR1, SPTAN1, DDB1, KCNK5, HPDL, THPO, DHCR24, DYNC1H1, SUPV3L1,
C1QTNF6, GALNT6, FBXO7, MRPS5, EFTUD2, CLCNKA, NCAPD3, KIF22, MID1IP1, FARS2, SYT17, GNE, ARRB1, OSBPL5, KRT18, PHTF1, CORO6, COASY, WNT6, SLC39A10, ACSS2, YARS2, CNNM1, HIP1, FYN,
ABCF3, STARD8, ZZEF1, DEPDC5, SVEP1, VTI1BP4, P2RX5, OGDHL, RTL10, HDAC6, DNAJC6, GCN1, GAPVD1, GSDME, LRSAM1, PRMT7, MYH10, RAB17, UBE4B, PPM1L, PSEN2, PALMD, MYMK, ACACA, CELSR2,
SFMBT2, ROR2, BMP2, SORT1, UTP20, PRSS56, SIK2, FGFR2, XAGE2, HROB, FAAH2, ZDHHC16, DYNC2I2, TENT4A, IQGAP1, SLC22A3, ICE1, EIF4G1, DENND5B, MOV10, MAFA, SLC1A3, ATP1A1, MCM3, USP5,
PNPLA3, MPP3, SLC2A3P2, CHD4, SPMIP9, GNL3L, BIN1, TRMT2A, DGCR6, APOBEC2, MCAM, DIP2B, UBR4, GSTT1, PRAME, NPR1, CEP85, ERCC6, CD70, BTD, VCL, TMED4, POLG, TNFSF9, TAF5,
PODXL2, RASGEF1A, PLD1, ATP2A2, RPL18P13, PC, TPT1P12, DHX8, CENPF, RHBDD3, SF3B3, POLRMTP1, MYO18A, EXTL1, RP11-713H12.1, SLC67A1, GGT1, FXR2, PPIL2, NHS, RP11-115A14.1, TFIP11, ZNF324, NARF, DNMT3B,
LRFN1, MTND5P25, GUCD1, SDHA, RP13-39P12.2, SLC6A6, TICRR, ZFAT, CNTNAP4, SORCS2, CPT1A, RETSAT, PCSK9, TJP3, TRIM68, PFKM, POLR3A, FOXN4, PIK3R4, PPFIBP2, SLC45A4, SEMA6D, ADCY3, HUWE1, UROS,
RP11-139E19.2, WDR3, MYO5C, DLG5, MCM5, LGR4, RP11-737O24.3, SEC14L4, NIPSNAP1, CHST13, STEAP4, RDH10, GTF3C5, ACOT8, ITPR2, RYKP1, SLC29A2, RBBP7, GCDH, RP11-486G15.1, CCDC77, AC018712.2, POLR1A, CETP, MRI1,
USP11, PZP, TEX19, GPR179, DCAF1, SLC25A1, CHRD, GDF6, AC140076.1, SLC41A3, CYP11A1, JPH2, SQLE, VAV3, PLCL2, DMAP1, PSAPL1, EIF4A1P8, CLTCL1, LDLR, DZIP1L, FSTL3, QSOX2, POLA1, C4A,
MCAT, MPST, TTC19, VTN, TMEM131L, GHDC, HTRA2, HCN4, ILF2P1, MRPL23, GDPD5, DRG2, HERC2, RP11-616K22.1, PES1, FHDC1, AHNAK, C11orf16, FHIP1B, ALPP, RP11-424M22.1, POLRMT, UMPS, PLCG2, ZNF641
